ejercicio 1
Homo sapiens, Enrichr library Enrichr Users Contributed Lists 2020

Set type: gene lists contributed by users
Resource: https://maayanlab.cloud/Enrichr

Genes (69):
- ABCC2 (ATP binding cassette subfamily C member 2)
- ADAM12 (ADAM metallopeptidase domain 12)
- ADGRF1 (adhesion G protein-coupled receptor F1)
- AGPS (alkylglycerone phosphate synthase)
- ANXA1 (annexin A1)
- APOL6 (apolipoprotein L6)
- ARAP3 (ArfGAP with RhoGAP domain, ankyrin repeat and PH domain 3)
- ATP6V1B1 (ATPase H+ transporting V1 subunit B1)
- AZGP1 (alpha-2-glycoprotein 1, zinc-binding)
- BHLHE41 (basic helix-loop-helix family member e41)
- C3 (complement C3)
- CA13 (carbonic anhydrase 13)
- CALD1 (caldesmon 1)
- CAVIN3 (caveolae associated protein 3)
- CD14 (CD14 molecule)
- CDC42EP3 (CDC42 effector protein 3)
- CFH (complement factor H)
- CLMP (CXADR like cell adhesion molecule)
- COL17A1 (collagen type XVII alpha 1 chain)
- CST6 (cystatin E/M)
- CYBRD1 (cytochrome b reductase 1)
- EHF (ETS homologous factor)
- EMP1 (epithelial membrane protein 1)
- FAT2 (FAT atypical cadherin 2)
- FSTL1 (follistatin like 1)
- GJB5 (gap junction protein beta 5)
- IGF2BP3 (insulin like growth factor 2 mRNA binding protein 3)
- IGFBP3 (insulin like growth factor binding protein 3)
- IL20RB (interleukin 20 receptor subunit beta)
- KRT15 (keratin 15)
- KRT6A (keratin 6A)
- KRT6B (keratin 6B)
- KRT6C (keratin 6C)
- KRT7 (keratin 7)
- LAMA3 (laminin subunit alpha 3)
- LAMC2 (laminin subunit gamma 2)
- LDHB (lactate dehydrogenase B)
- LRAT (lecithin retinol acyltransferase)
- MCAM (melanoma cell adhesion molecule)
- MDFIC (MyoD family inhibitor domain containing)
- MMP14 (matrix metallopeptidase 14)
- MSN (moesin)
- P3H2 (prolyl 3-hydroxylase 2)
- PAPPA (pappalysin 1)
- PELI2 (pellino E3 ubiquitin protein ligase family member 2)
- PPP1R14C (protein phosphatase 1 regulatory inhibitor subunit 14C)
- PSCA (prostate stem cell antigen)
- PTCHD4 (patched domain containing 4)
- S100A2 (S100 calcium binding protein A2)
- S100A4 (S100 calcium binding protein A4)
- SCNN1B (sodium channel epithelial 1 subunit beta)
- SERPINB5 (serpin family B member 5)
- SH3PXD2A (SH3 and PX domains 2A)
- SLC16A5 (solute carrier family 16 member 5)
- SLC43A3 (solute carrier family 43 member 3)
- SLC44A5 (solute carrier family 44 member 5)
- SLPI (secretory leukocyte peptidase inhibitor)
- SNCG (synuclein gamma)
- TFCP2L1 (transcription factor CP2 like 1)
- TM4SF1 (transmembrane 4 L six family member 1)
- TNC (tenascin C)
- TNFAIP2 (TNF alpha induced protein 2)
- TNS4 (tensin 4)
- TPM2 (tropomyosin 2)
- TRIM29 (tripartite motif containing 29)
- UBA7 (ubiquitin like modifier activating enzyme 7)
- VILL (villin like)
- VWA5A (von Willebrand factor A domain containing 5A)
- XIST (X inactive specific transcript)
